# WAY-643773

Organism: Homo sapiens
Source: Probes & Drugs

Targets (12):
- KMT2A (lysine methyltransferase 2A): biochemical pActivity 4.65
- PTPN11 (protein tyrosine phosphatase non-receptor type 11): biochemical pActivity 4.7
- TDP1 (tyrosyl-DNA phosphodiesterase 1): biochemical pActivity 4.3
- TGR: biochemical pActivity 4.45
- MEN1 (menin 1): biochemical pActivity 4.65
- RECQL (RecQ like helicase): biochemical pActivity 4.4
- FTL (ferritin light chain): biochemical pActivity 4.6
- FFP: biochemical pActivity 4.3
- ALOX15 (arachidonate 15-lipoxygenase): biochemical pActivity 5.1
- BLM (BLM RecQ like helicase): biochemical pActivity 4.55
- FBXO3 (F-box protein 3): biochemical pActivity 4.7
- ALDH1A1 (aldehyde dehydrogenase 1 family member A1): biochemical pActivity 4.7
